# CG15703 (uncharacterized protein)

Organism: Drosophila melanogaster
Source: TFLink, small- and large-scale evidence

Targets (57):
- aay (astray)
- Art3 (Arginine methyltransferase 3)
- ATPsynbeta (ATP synthase, beta subunit)
- BcDNA.GH06717
- CenG1A (Centaurin gamma 1A)
- CG11076 (uncharacterized protein)
- CG16762 (uncharacterized protein)
- CG17075 (uncharacterized protein)
- CG17625 (uncharacterized protein)
- CG2641 (uncharacterized protein)
- CG2930 (uncharacterized protein)
- CG32017 (uncharacterized protein)
- CG34126 (uncharacterized protein)
- CG34126-RB
- CG34316 (uncharacterized protein)
- CG5757 (uncharacterized protein)
- CG6415 (uncharacterized protein)
- CG7841 (uncharacterized protein)
- CG8079 (uncharacterized protein)
- CG8320 (uncharacterized protein)
- CG8892 (uncharacterized protein)
- ci (cubitus interruptus)
- eIF2Bbeta (eukaryotic translation initiation factor 2B subunit beta)
- Fmo-2 (Flavin-containing monooxygenase 2)
- Gapdh2 (Glyceraldehyde 3 phosphate dehydrogenase 2)
- Gclm (Glutamate-cysteine ligase modifier subunit)
- gw (gawky)
- Hex-A (Hexokinase A)
- Hexo2 (Hexosaminidase 2)
- Hsp27 (Heat shock protein 27)
- htk (hat-trick)
- Keap1 (Keap1)
- l(3)73Ah (lethal (3) 73Ah)
- Lpin (Lipin)
- Moe (Moesin)
- moody (moody)
- mRpL41 (mitochondrial ribosomal protein L41)
- mRpS10 (mitochondrial ribosomal protein S10)
- mRpS23 (mitochondrial ribosomal protein S23)
- pdgy (pudgy)
- Pex11
- pigs (pickled eggs)
- PlexA (Plexin A)
- plexA-RB
- RapGAP1 (Rap GTPase activating protein 1)
- REPTOR (Repressed by TOR)
- RhoGEF2 (Rho guanine nucleotide exchange factor 2)
- RhoGEF2-RD
- RpS3A (Ribosomal protein S3A)
- sbb (scribbler)
- Sodh2 (Sorbitol dehydrogenase 2)
- Syx8 (Syntaxin 8)
- mTor (mechanistic Target of rapamycin)
- Ugalt (UDP-galactose transporter)
- Vha68-1 (Vacuolar H[+] ATPase 68kD subunit 1)
- yin (yin)
- Z600 (Z600)
